Pathway: ibandronate pharmacodynamics pathway
Species: Homo sapiens
Database: Rat Genome Database Pathway Ontology annotations
Description: The pathway of ibandronate-target interaction and of the biochemical or physiological responses to drug. Ibandronate is a nitrogenous bisphosphonate drug used to treat bone diseases. Genetic variations can cause differences in the response of the organism to the drug.
Identifier: PW:0002002
Parent terms: is a ibandronate drug pathway
Evidence codes: EXP inferred from experiment

Genes annotated directly: EXP from SMPDB (22):
- CYP51A1 (cytochrome P450 family 51 subfamily A member 1)
- SOAT1 (sterol O-acyltransferase 1)
- FDFT1 (farnesyl-diphosphate farnesyltransferase 1)
- FDPS (farnesyl diphosphate synthase)
- GGPS1 (geranylgeranyl diphosphate synthase 1)
- TM7SF2 (transmembrane 7 superfamily member 2)
- MVK (mevalonate kinase)
- DHCR24 (24-dehydrocholesterol reductase)
- PMVK (phosphomevalonate kinase)
- NSDHL (NAD(P) dependent 3-beta-hydroxysteroid dehydrogenase NSDHL)
- IDI1 (isopentenyl-diphosphate delta isomerase 1)
- ACAT2 (acetyl-CoA acetyltransferase 2)
- HSD17B7 (hydroxysteroid 17-beta dehydrogenase 7)
- MVD (mevalonate diphosphate decarboxylase)
- SC5D (sterol-C5-desaturase)
- LSS (lanosterol synthase)
- HMGCS1 (3-hydroxy-3-methylglutaryl-CoA synthase 1)
- LIPA (lipase A, lysosomal acid type)
- HMGCR (3-hydroxy-3-methylglutaryl-CoA reductase)
- MSMO1 (methylsterol monooxygenase 1)
- SQLE (squalene epoxidase)
- EBP (EBP cholestenol delta-isomerase)
